# BTBD3

Organism: Homo sapiens
Source: miEAA, NPInter mature

microRNAs (50):
hsa-miR-619-3p, hsa-miR-202-3p, hsa-miR-4500, hsa-miR-181d-5p, hsa-miR-4262, hsa-miR-3145-3p, hsa-miR-2054, hsa-miR-655-3p, hsa-miR-187-3p, hsa-miR-1283, hsa-miR-466, hsa-miR-498-5p, hsa-miR-3130-3p, hsa-miR-205-3p, hsa-miR-139-3p, hsa-miR-492, hsa-miR-4458, hsa-miR-603, hsa-miR-144-3p, hsa-miR-181a-3p, hsa-miR-543, hsa-miR-1305, hsa-miR-582-3p, hsa-miR-98-5p, hsa-miR-1279,
hsa-miR-3156-5p, hsa-miR-3171, hsa-miR-421, hsa-miR-1227-3p, hsa-miR-503-5p, hsa-miR-1208, hsa-miR-2053, hsa-miR-592, hsa-miR-125b-5p, hsa-miR-138-1-3p, hsa-miR-101-3p, hsa-miR-3143, hsa-miR-223-3p, hsa-miR-1248, hsa-miR-599, hsa-miR-1252-5p, hsa-miR-106b-3p, hsa-miR-181c-3p, hsa-miR-770-5p, hsa-miR-4325, hsa-miR-181b-5p, hsa-miR-155-3p, hsa-miR-4272, hsa-miR-323a-3p, hsa-miR-4269
